Organism: Bos taurus
Source: Gene Ontology annotations
Aspect: biological process
Evidence codes: IBA biological aspect of ancestor; IEA electronic annotation

Genes annotated directly (1):
- ACOD1 (aconitate decarboxylase 1): involved in, IBA; IEA

Further genes annotated to more specific terms (2):
IL17A PGC

GO term: positive regulation of antimicrobial humoral response
Any process that activates or increases the frequency, rate, or extent of an antimicrobial humoral response.
Identifier: GO:0002760
Synonyms: up regulation of antimicrobial humoral response; up-regulation of antimicrobial humoral response; upregulation of antimicrobial humoral response
Parent terms: is a regulation of antimicrobial humoral response; is a positive regulation of response to biotic stimulus; is a positive regulation of humoral immune response; is a positive regulation of defense response; is a positive regulation of response to external stimulus
Regulates: positively regulates antimicrobial humoral response
Child terms with annotated genes: positive regulation of antimicrobial peptide production (2)
